Organism: Homo sapiens
Source: Harmonizome dataset HMDB Metabolites of Enzymes
Set type: metabolite
Association: protein-metabolite associations by manual literature curation
Measurement: association by literature curation

Genes (42):
- ABHD4 (abhydrolase domain containing 4, N-acyl phospholipase B)
- ATP10A (ATPase phospholipid transporting 10A (putative))
- ATP10B (ATPase phospholipid transporting 10B (putative))
- ATP10D (ATPase phospholipid transporting 10D (putative))
- ATP11A (ATPase phospholipid transporting 11A)
- ATP11B (ATPase phospholipid transporting 11B (putative))
- ATP11C (ATPase phospholipid transporting 11C (ATP11C blood group))
- ATP8A1 (ATPase phospholipid transporting 8A1)
- ATP8A2 (ATPase phospholipid transporting 8A2)
- ATP8B1 (ATPase phospholipid transporting 8B1)
- ATP8B2 (ATPase phospholipid transporting 8B2)
- ATP8B3 (ATPase phospholipid transporting 8B3)
- ATP8B4 (ATPase phospholipid transporting 8B4 (putative))
- ATP9A (ATPase phospholipid transporting 9A)
- CEPT1 (choline/ethanolamine phosphotransferase 1)
- NAPEPLD (N-acyl phosphatidylethanolamine phospholipase D)
- PEBP1 (phosphatidylethanolamine binding protein 1)
- PEBP4 (phosphatidylethanolamine binding protein 4)
- PEMT (phosphatidylethanolamine N-methyltransferase)
- PISD (phosphatidylserine decarboxylase)
- PLA2G10 (phospholipase A2 group X)
- PLA2G12B (phospholipase A2 group XIIB)
- PLA2G1B (phospholipase A2 group IB)
- PLA2G2D (phospholipase A2 group IID)
- PLA2G2E (phospholipase A2 group IIE)
- PLA2G2F (phospholipase A2 group IIF)
- PLA2G3 (phospholipase A2 group III)
- PLA2G4A (phospholipase A2 group IVA)
- PLA2G4B (phospholipase A2 group IVB)
- PLA2G5 (phospholipase A2 group V)
- PLA2G6 (phospholipase A2 group VI)
- PLD1 (phospholipase D1)
- PLD2 (phospholipase D2)
- PLD3 (phospholipase D family member 3)
- PLD4 (phospholipase D family member 4)
- PLSCR1 (phospholipid scramblase 1)
- PLSCR2 (phospholipid scramblase 2)
- PLSCR3 (phospholipid scramblase 3)
- PLSCR4 (phospholipid scramblase 4)
- PLSCR5 (phospholipid scramblase family member 5)
- PLTP (phospholipid transfer protein)
- SELENOI (selenoprotein I)

Gene list: PE(20:2(11Z,14Z)/18:4(6Z,9Z,12Z,15Z))
Link: http://www.hmdb.ca/metabolites/HMDB09294
